Organism: Mus musculus
Source: MSigDB 2026.2.Mm, GO biological process

Members (18):
Prps1l3, Ctps2, Hprt1, Gart, Ctps1, Umps, Ppat, Prps1, Dhodh, Aprt, Mtor, Tyms, Cad, Paics, Cmpk1, Ada, Shmt1, Cps1

Set: GOBP_NUCLEOBASE_BIOSYNTHETIC_PROCESS
nucleobase biosynthetic process
Exact source: GO:0046112
